Organism: Homo sapiens
Source: Harmonizome dataset GO Biological Process Annotations 2025
Set type: biological process
Association: gene-biological process associations from curated gene annotations
Measurement: association by literature curation

Genes (23):
- AKR1C3 (aldo-keto reductase family 1 member C3)
- CLCNKA (chloride voltage-gated channel Ka)
- CLCNKB (chloride voltage-gated channel Kb)
- CLDN19 (claudin 19)
- CLDN4 (claudin 4)
- GSN (gelsolin)
- HAS2 (hyaluronan synthase 2)
- HBB (hemoglobin subunit beta)
- HNF1A (HNF1 homeobox A)
- HYAL2 (hyaluronidase 2)
- KCNQ1 (potassium voltage-gated channel subfamily Q member 1)
- KLHL3 (kelch like family member 3)
- MAGED2 (MAGE family member D2)
- NHERF1 (NHERF family PDZ scaffold protein 1)
- OXSR1 (oxidative stress responsive kinase 1)
- SGK1 (serum/glucocorticoid regulated kinase 1)
- SLC12A3 (solute carrier family 12 member 3)
- SLC15A2 (solute carrier family 15 member 2)
- SLC5A1 (solute carrier family 5 member 1)
- SLC5A2 (solute carrier family 5 member 2)
- SLC6A18 (solute carrier family 6 member 18)
- STK39 (serine/threonine kinase 39)
- WNK4 (WNK lysine deficient protein kinase 4)

Set: renal absorption
A renal system process in which water, ions, glucose and proteins are taken up from the collecting ducts, glomerulus and proximal and distal loops of the nephron. In non-mammalian species, absorption may occur in related structures (e.g. protein absorption is observed in nephrocytes in Drosophila, see PMID:23264686). (Gene Ontology, GO_0070293)
Link: http://amigo.geneontology.org/amigo/term/GO:0070293
